Organism: Homo sapiens
Source: ChEA3 tissue library, osteoblast
Content: genes co-expressed with the factor in samples of this tissue

Co-expressed genes (299):
HEXD, IFITM3, CEBPD, CASP1, PISD, FAXDC2, ACBD4, GLUL, CLIC6, FBLN1, CIMAP1B, CYP27A1, POM121L3P, C1R, ZBTB16, TMT1A, SECTM1, SFRP1, BTN3A1, ADM, CLDN7, LMTK3, YPEL3, NATD1, EDNRB,
ROM1, ADAM33, ACSS1, PTK2B, CPXM1, PLCD3, SOD2, BTN3A2, SAA2-SAA4, CYB5A, C1QTNF1, RGCC, ARAP1, CFD, ACVRL1, KCNIP3, OBSL1, SVEP1, CEBPB, CSF1, METTL25B, CD79B, MAOA, RAB3D, SLC26A6,
PCED1A, GALT, TRABD2A, C3, TLE1, ABHD8, SNCAIP, CST3, PGS1, PIK3R1, POM121L7P, ST6GALNAC6, ABTB1, SYPL2, IFITM2, IFITM1, SAA1, CCDC69, FAM167B, STAT5B, CFAP126, THRA, GYPC, STOM, POM121L9P,
RIPOR3, DPT, AGTRAP, OTULINL, ISL2, YPEL4, SOD3, APOD, MARCHF10, CRABP1, CCDC102A, AVIL, GBGT1, DENND2D, XPC, NYNRIN, PLEKHA6, OSR2, TYMP, C1RL, ADH1B, IL10RB, NFKBIA, MAP3K12, C1S,
UBA7, VILL, EPHB6, PDK4, SELENBP1, CYP7B1, ZNF219, SLC39A8, FCGRT, ALDH1A1, ADH1A, BTN3A3, HLA-E, IRS2, CLDN23, RGMA, SAA2, TMEM205, CNNM1, RASL11A, SAMHD1, ZNF519P3, ATP8B4, SLC10A6, AC114755.3,
POM121L1P, IFI6, LPIN3, FBLN2, MYLKP1, ITPKC, TCF21, GRIA1, OAF, IRAK3, MED29, CPT1C, DAPK2, BRINP2, SIM1, SIX5, CTD-2576F9.1, CHRDL1, STAT5A, TWIST2, CH25H, JADE2, RP11-78F17.3, S1PR3, CLMN,
PEX6, C16orf86, HSD11B1, EEPD1, BHLHE22, TMEM98, AOX1, SRRM3, SLC40A1, ADGRD1, RCCD1, UNC93B1, C22orf15, ELF3, ADCY3, TCIM, PIDD1, KLF15, LY6E, PRSS59P, GJD3, MASP1, STK11, CSF3, GPX3,
TNFAIP2, TMEM37, LDB1, CD82, ATXN7L2, HLA-B, PDZK1IP1, FUZ, PNPLA2, GDPD5, C1QTNF7, CFB, TLE1P1, TRANK1, CLU, COQ8A, DKK1, APCDD1, ZFP36, DAB1, FGF20, F10, GBP2, PRIMA1, CD7,
OR7E4P, DHX58, SAA4, SERPING1, TMEM35B, JAK3, CBX7, SPIDR, SRPX, BTBD2, SMARCC2, RTP4, GSDMD, RGL3, PLB1, TBX4, CAPN3, REXO1L2P, LINC02572, FOXF2, FOXF1, APOL3, SLC27A2, TBC1D17, GLDN,
PPARG, UBE2L6, PF4V1, IL15RA, BTG2, BMP4, TTTY25P, DNM1, EVA1C, BAX, SORBS1, NAMPTP1, MEIS1, GPRC5B, TYSND1, CYP19A1, PKD1L2, ITPKB, OLFM4, STAT6, BATF2, SOCS1, GPR108, BEX3, TNFSF12,
C10orf105, RASL11B, PDCD7, TSPOAP1, TAPBPL, MTMR9LP, CSDC2, HOXD11, NFIA, HSD17B1, POU2AF3, LY75-CD302, TEX264, CHKB-CPT1B, CHST7, SYNGR1, IFIH1, SCN1A, WEE1, BMF, UCN, PODNL1, PLA2G6, GPR153, CRTC1,
ANKRD53, FOXO4, RP11-15E1.6, TMCO4, HLA-H, CDC20P1, H2BC19P, CP, XXBAC-BPG246D15.9, TDRD10, HOXA11, PLEKHO2, HCG4P11, HLA-C, TNFSF13B, AC234582.2, KRT8P48, OR7D4, TOP3B, ANO4, EHMT2, ATG4B, TNFRSF14, AKR1B1

Transcription factor: NR1H3 (nuclear receptor subfamily 1 group H member 3)
